Disease: congenital disorder of glycosylation Ia
Species: Mus musculus
Database: Alliance of Genome Resources disease annotations
Description: A congenital disorder of glycosylation I that is characterized by a severe encephalopathy with axial hypotonia, abnormal eye movement, pronounced psychomotor retardation, peripheral neuropathy, cerebellar hypoplasia, and retinitis pigmentosa and has material basis in homozygous or compound heterozygous mutation in the gene encoding phosphomannomutase-2 on chromosome 16p13.
Identifier: DOID:0080552
Synonyms: carbohydrate-deficient glycoprotein syndrome type 1A; carbohydrate-deficient glycoprotein syndrome type Ia; CDG1A; CDG Ia; CDGIa; congenital disorder of glycosylation 1a
Parent terms: is a congenital disorder of glycosylation type I; is a autosomal recessive disease
Evidence codes: IEA electronic annotation

Associated genes (6):
- Igf1 (insulin-like growth factor 1): marker via orthology, IEA based on IGF1 (Hsa)
- Igf2 (insulin-like growth factor 2): marker via orthology, IEA based on IGF2 (Hsa)
- Igfals (insulin-like growth factor binding protein, acid labile subunit): marker via orthology, IEA based on IGFALS (Hsa)
- Igfbp3 (insulin-like growth factor binding protein 3): marker via orthology, IEA based on IGFBP3 (Hsa)
- Pmm1 (phosphomannomutase 1): implicated via orthology, IEA based on SEC53 (Sce)
- Pmm2 (phosphomannomutase 2): implicated via orthology, IEA based on PMM2 (Hsa), SEC53 (Sce)
